Disease: Gerstmann-Straussler-Scheinker syndrome
Species: Homo sapiens
Database: Rat Genome Database disease ontology annotations
Description: A prion disease characterized by adult onset of memory loss, dementia, ataxia, and pathologic deposition of amyloid-like plaques in the brain.
Identifier: DOID:4249
Synonyms: cerebellar ataxia, progressive dementia, and amyloid deposits in CNS; cerebral amyloidosis with spongiform encephalopathy; Gerstmann-Straussler disease; Gerstmann-Straussler diseases; Gerstmann-Straussler inherited spongiform encephalopathy; Gerstmann-Straussler-Scheinker disease
Parent terms: is a dementia; is a prion disease; is a Nervous System Heredodegenerative Disorders
Evidence codes: EXP inferred from experiment; IAGP association of genotype and phenotype; ISS sequence or structural similarity

Genes annotated directly (1):
- PRNP (prion protein (Kanno blood group)): EXP from CTD PMID:10203975; IAGP from ClinVar; IAGP from OMIM; 11 more
